# Blood Platelet Disorders

Organism: Homo sapiens
Source: DisGeNET, all sources
Class: Disease or Syndrome

Score 0.3 or more (16):
ACTB FYB1 TPM4 CDC42 KDSR PLA2G4A SRC TBXA2R AP3D1 ARPC1B ABCG5 ABCG8 MPIG6B FERMT3 SLFN14 RNU4ATAC

Score 0.1 to 0.3 (2):
CD36, RUNX1

Score below 0.1, mostly text-mined (41):
- MYH9 (myosin heavy chain 9)
- GP9 (glycoprotein IX platelet)
- CD34 (CD34 molecule)
- GATA1 (GATA binding protein 1)
- GP1BB (glycoprotein Ib platelet subunit beta)
- PRKACG (protein kinase cAMP-activated catalytic subunit gamma)
- WAS (WASP actin nucleation promoting factor)
- NBEAL2 (neurobeachin like 2)
- ACHE (acetylcholinesterase (Yt blood group))
- CEBPA (CCAAT enhancer binding protein alpha)
- COX8A (cytochrome c oxidase subunit 8A)
- EGF (epidermal growth factor)
- FLI1 (Fli-1 proto-oncogene, ETS transcription factor)
- HOXD13 (homeobox D13)
- ITGB3 (integrin subunit beta 3)
- MPL (MPL proto-oncogene, thrombopoietin receptor)
- MYH10 (myosin heavy chain 10)
- PF4 (platelet factor 4)
- SPRR2A (small proline rich protein 2A)
- THBD (thrombomodulin)
- THPO (thrombopoietin)
- VWF (von Willebrand factor)
- CXCR4 (C-X-C motif chemokine receptor 4)
- NR4A3 (nuclear receptor subfamily 4 group A member 3)
- FZD4 (frizzled class receptor 4)
- RASGRP1 (RAS guanyl releasing protein 1)
- RASGRP2 (RAS guanyl releasing protein 2)
- HPSE (heparanase)
- MMRN1 (multimerin 1)
- LPAR3 (lysophosphatidic acid receptor 3)
- CYCS (cytochrome c, somatic)
- LGR6 (leucine rich repeat containing G protein-coupled receptor 6)
- MRGPRX3 (MAS related GPR family member X3)
- MRGPRX4 (MAS related GPR family member X4)
- GPR151 (G protein-coupled receptor 151)
- APCDD1 (APC down-regulated 1)
- OXER1 (oxoeicosanoid receptor 1)
- GPRC6A (G protein-coupled receptor class C group 6 member A)
- MRGPRX1 (MAS related GPR family member X1)
- VN1R17P (vomeronasal 1 receptor 17 pseudogene)
- GPR166P (G protein-coupled receptor 166, pseudogene)

UMLS: C0005818
